# autophagy of mitochondrion (GO:0000422)

Organism: Drosophila melanogaster
Source: FlyEnrichr library GO Biological Process 2018
Set type: genes annotated to a Gene Ontology biological process

Genes (25):
Atg8a, CG12511, Atg7, Atg3, Atg2, Atg9, CG11975, Atg17, Hsc70-5, Sesn, Atg5, park, Ubc6, Atg18b, Atg4a, Atg8b, Pink1, Atg14, ref(2)P, CG11498, Atg18a, CG5676, Atg12, Fis1, Atg13
